Organism: Homo sapiens
Source: miEAA, GO Annotations indirect mature

microRNAs (8):
hsa-miR-3194-5p hsa-miR-335-5p hsa-miR-3922-5p hsa-miR-4676-5p hsa-miR-4753-5p hsa-miR-575 hsa-miR-6858-3p hsa-miR-9-5p

microRNA set: cellular response to ionomycin (GO:1904637)
